Sepsis_Hepatic Tissue_GSE1781
Homo sapiens, Harmonizome dataset GEO Signatures of Differentially Expressed Genes for Diseases

Study: GSE1781
Link: http://www.ncbi.nlm.nih.gov/geo/query/acc.cgi?acc=GSE1781
Set type: disease perturbation
Association: gene-disease associations by differential expression of gene following disease perturbation
Measurement: gene expression by microarray

Increased expression (300):
AHSG, PTTG1IP, SUOX, MCFD2, F2, GSTA3, ITIH4, GAMT, HPN, ANXA11, CETN2, ZDHHC4, SERPINF2, SDF4, F10, DNAJA1, CTSB, PPIF, CYP1A2, ITIH3, RPS2, FTH1, PEBP1, IMPA1, MDH1,
TXN2, TPI1, SLC10A1, TMCC2, PROC, FGG, MRPS28, ESD, FAH, C8B, MRPL53, COL18A1, APOA2, AMD1, HPX, MT-ND1, NTF3, EMC3, APOA1, TMEM126B, MST1, GSTO1, GPR146, CFL2, TTPA,
VHL, RPS20, SF3B5, SLC2A1, C3, STK38, SLC37A4, YTHDC1, SIRT3, RPS16, TRA2B, HOOK1, RTN3, RPS21, VAPA, PDHB, RNF7, YIPF1, TTR, SNAP23, HP, TIMM10, OAZ1, ECHS1, TTC19,
SNX16, TST, COX7A2, TMEM128, ETFA, ELL2, QPRT, AUP1, AHCYL1, EIF4H, TBPL1, MTARC2, EIF2S1, WBP1L, CCNH, POLR2L, FABP5, TSPAN14, CFB, NIPSNAP1, FUCA1, CD81, HIBADH, MGST1, TOLLIP,
AMBP, DDRGK1, INPP5F, GM2A, UQCRB, EMC10, ATP5MC3, CTSH, PCOLCE, ALOX15, CDIPT, SERPINA11, BSG, RPS5, LCN2, GPNMB, MT-CO1, GSTZ1, NDUFS3, CRIPT, IP6K1, MDH2, PTGES3, SETD3, NDUFV1,
RIPK3, TTC13, PPP1R12A, TMEM176B, SERPING1, TIAL1, MYADM, SERTAD2, SERPINA10, GC, LAMTOR2, RNASE4, PLBD1, RAB1A, AADAC, SLC39A1, IL16, NR1H4, PRDX1, PKDCC, APOH, ACSL1, LHPP, C1D, TMEM42,
IPO11, MBD2, COX7B, SERPIND1, PMVK, ZC3H11A, NDUFA11, SLC30A4, SFTPC, EBAG9, CHUK, CNBP, CFI, ALB, PDK1, MT-ND2, MT-ND3, VTN, ATP5F1A, TDP2, SRR, KLHL9, TMBIM6, TSPAN31, ATP5PO,
TRAF3, CYSLTR1, COXFA4, GAPDH, FETUB, FOXA3, NME2, ALDOB, ITGB1BP2, SRPRA, GCHFR, TPT1, MGST2, ZNF519, ATP5F1C, SLC38A4, ASS1, ASGR1, STARD10, KGD4, CPB2, RHOBTB3, HPD, PAIP2, MCCC1,
SETD6, ACSL5, USP20, GNAT1, PGP, TMX4, ETF1, CDC20, RGN, C1GALT1C1, SAR1B, UBE2E3, SEC63, TM7SF2, H4C14, DHCR24, MRPL20, ACTR1A, ADPGK, MAP2K3, UQCRQ, ABAT, SETD5, PXN, STIMATE-MUSTN1,
SH2D4A, JUP, NAPA, SPINK1, PGRMC1, TDO2, XPO6, MTX2, RFC1, MRPL41, SERINC1, DCXR, CCNC, GLRX3, THRSP, CBFB, KBTBD2, CISD1, TIMP2, ARL3, ATP5MG, RPS14, GBE1, ERCC6, CYB5B,
CA5A, DERL1, CPS1, MCTS1, PLAAT3, ATP5F1B, PHYHD1, SLC41A1, RPL31, CYB5A, BPNT2, ZFYVE27, MT-CO2, TAS2R1, PDSS2, COMMD3, PTGR3, ARG1, RFK, EMC6, PRODH2, TIMMDC1, UBAC1, CTSF, DCTN1,
RPS6, IFNAR1, COPS6, SPSB3, RPL27A, PRDX3, RAB18, TSPYL1, RRS1, SYAP1, SMARCA2, SEPTIN7, SLC27A5, DDB2, CCDC28A, CELSR3, CMC2, TRA2A, SOCS5, PAH, SLC39A14, ISCU, ACMSD, PRPSAP1, RBM7

Decreased expression (300):
GLTP, SBF1, GLYCTK, KDM5B, CLDN2, GTF2I, NDRG1, CAMTA1, ELP1, SEC13, SYTL4, CACUL1, EDNRA, ATP6V1A, CTF1, SORBS2, RPL17, PKIG, OXA1L, BLCAP, INSIG2, CCT7, EIF3G, PFKP, CPT2,
MRPS9, PTER, ADD3, CD300A, GZMK, SPTBN1, BLOC1S6, STX7, MYCBP2, PAPSS1, PI4KB, CSK, MAP2K7, MAT2A, FYRD1, HDLBP, ARRDC1, EXOC4, NCOR1, CRYBG3, ADIPOR2, ARHGDIA, CDK19, WDR41, PAK1,
MAGED1, LSM12, MYO1D, PTPN3, TMUB2, HYOU1, ZCCHC12, TRABD, PPP2R1B, EFHD2, PSMA1, CSNK1D, SERPINF1, XPC, CHERP, MYOZ1, MMAA, TXNRD1, MRPS18B, MAP2K1, ADCY6, IKBKB, RAB2B, ARPC3, SEC62,
SLC5A6, ARHGEF1, SEC61A2, PSMC2, NUDT7, EEF1D, TMEM147, CLMP, FCF1, CDC42EP1, CXCL10, IMPDH2, INSL3, EIF1AD, SNRK, AP3S2, UROD, RPL7L1, MAK, TSEN34, AUH, CASP2, RPL18A, KIDINS220, SEC11C,
GRIA4, PCGF5, DNLZ, YPEL3, PARL, ECI1, EPHA2, FDX2, KRT18, VAMP2, SMPDL3A, MAFK, ANXA6, APEH, HGS, AGA, COLQ, RFNG, ACTN4, BRF2, ASAP1, UBN1, UBXN1, VCL, NUDT16L1,
CDC42SE1, CCL22, WDTC1, PTN, CDCA8, ROBO1, NEO1, ADCK5, COPG1, PTK2B, KXD1, GSTM1, TSPYL2, RASSF4, COMMD8, ELF2, HSD17B4, SPARCL1, GALR3, FGF7, FLOT2, ACOT4, UPK3BL1, HIKESHI, RNF213,
APMAP, KYNU, MFN2, HSF1, GCLM, LRRC59, SHROOM1, SHARPIN, AJUBA, NEURL4, AARS1, MIA, MRPS30, HBP1, PLOD3, MED28, MED1, DAB2, ZFYVE26, STX2, FDXR, ADAMTSL4, ABHD16A, AIMP1, ATRNL1,
VPS53, INPP5K, RPS19, PARP2, ELK3, ARL5A, CD37, RCC2, PRDX5, INO80C, PPM1G, NHLRC3, DHRS4, ASH2L, ZNF226, HTATIP2, NFYC, CPSF1, PFDN6, GOLGA2, EIF2D, NR2C2AP, DPP4, XPO7, RANBP10,
WDR77, FAM117A, CHMP7, NR1H2, MCOLN1, POLR1H, COPS8, HTRA2, RNASEK, VPS28, BTBD1, CDC37, PRR14L, GSTM5, AP2M1, RASSF3, XCL1, ST13, SORD, BPHL, TBX2, SURF4, ACSS1, GUCY1B1, BTF3,
EIF2AK3, OSBP, IMPA2, GATAD2A, NOP10, CTPS2, CLPTM1L, SHANK3, AKT1, USP15, RBPMS2, BRIX1, B3GNT2, ACADM, ZNF318, PALMD, KIFAP3, RAPGEF2, SMAD7, RTF1, WDR1, FIBP, PRPS1, NEK9, TCP11L2,
ABT1, MAP2K5, CTNND1, MAP6D1, OGDH, VMA12, CXXC1, RNF26, NAA20, ETFDH, KCNJ6, ORMDL2, RAI14, TALDO1, TRAPPC9, LPIN3, FKBP4, NTMT1, P2RX5, CPNE1, ZYX, STRAP, GBA1, AP3S1, PPIL2,
GTF3C6, TM2D2, ACADS, MSN, GNG5, CDKAL1, MRPL42, DECR2, TNFSF11, IFI30, NSMCE3, SEC24C, ITGA6, TNNT1, OMP, AGTPBP1, ERGIC3, SEC23B, RPS23, CIDEA, SAYSD1, EPOR, ANXA4, TMED4, KAT7
